Organism: Homo sapiens
Source: miEAA, miRTarBase mature

microRNAs (1):
- hsa-miR-335-5p

microRNA set: C8G
